Organism: Homo sapiens
Source: miEAA, miRTarBase mature

microRNAs (353):
hsa-miR-1249-5p, hsa-let-7g-5p, hsa-let-7e-5p, hsa-miR-451b, hsa-miR-4649-5p, hsa-miR-544b, hsa-miR-7106-5p, hsa-miR-487b-5p, hsa-miR-34a-3p, hsa-miR-3924, hsa-miR-27a-3p, hsa-miR-3614-5p, hsa-miR-513a-5p, hsa-miR-3912-5p, hsa-miR-4509, hsa-miR-3154, hsa-miR-181b-3p, hsa-miR-3976, hsa-miR-548n, hsa-miR-3689b-3p, hsa-miR-361-5p, hsa-miR-548ac, hsa-miR-219a-5p, hsa-miR-32-5p, hsa-miR-4433b-3p,
hsa-miR-25-3p, hsa-miR-6883-5p, hsa-miR-7162-3p, hsa-miR-2681-5p, hsa-miR-6884-5p, hsa-miR-3682-3p, hsa-miR-6715b-5p, hsa-miR-380-3p, hsa-miR-3190-5p, hsa-miR-619-5p, hsa-miR-4761-3p, hsa-miR-4737, hsa-miR-202-3p, hsa-miR-3187-5p, hsa-miR-335-3p, hsa-miR-4252, hsa-miR-4683, hsa-miR-5585-3p, hsa-miR-142-3p, hsa-miR-5688, hsa-miR-98-5p, hsa-miR-6729-3p, hsa-miR-140-3p, hsa-miR-665, hsa-miR-1226-5p,
hsa-miR-3117-3p, hsa-miR-6733-5p, hsa-miR-4269, hsa-miR-4654, hsa-miR-1288-5p, hsa-miR-424-5p, hsa-miR-501-3p, hsa-miR-7-1-3p, hsa-miR-203b-3p, hsa-miR-527, hsa-miR-18b-5p, hsa-miR-548ae-3p, hsa-miR-518a-5p, hsa-miR-3663-3p, hsa-miR-522-3p, hsa-miR-4475, hsa-miR-4328, hsa-miR-541-3p, hsa-miR-548d-3p, hsa-miR-181b-2-3p, hsa-miR-584-3p, hsa-miR-6780a-5p, hsa-miR-92a-3p, hsa-miR-4694-3p, hsa-miR-30b-5p,
hsa-miR-766-3p, hsa-miR-7-5p, hsa-miR-6847-5p, hsa-miR-4692, hsa-miR-6871-3p, hsa-miR-6720-5p, hsa-miR-6512-3p, hsa-miR-29a-5p, hsa-miR-8083, hsa-miR-7160-5p, hsa-miR-22-3p, hsa-miR-30e-5p, hsa-miR-545-5p, hsa-miR-548aa, hsa-miR-4639-5p, hsa-miR-497-5p, hsa-miR-6506-5p, hsa-miR-548ah-3p, hsa-miR-7977, hsa-miR-6785-5p, hsa-miR-30c-5p, hsa-miR-4646-5p, hsa-miR-4485-5p, hsa-miR-5009-3p, hsa-miR-9-3p,
hsa-miR-3910, hsa-miR-1827, hsa-miR-555, hsa-miR-4684-5p, hsa-miR-1264, hsa-miR-4495, hsa-miR-5196-3p, hsa-miR-648, hsa-miR-6892-5p, hsa-miR-4521, hsa-miR-30a-5p, hsa-miR-4768-3p, hsa-miR-4420, hsa-miR-8080, hsa-miR-6501-3p, hsa-miR-5094, hsa-miR-4696, hsa-miR-5697, hsa-miR-548j-3p, hsa-miR-4769-5p, hsa-miR-6733-3p, hsa-miR-5589-5p, hsa-miR-6838-5p, hsa-miR-4793-5p, hsa-miR-548h-3p,
hsa-miR-571, hsa-miR-548ap-3p, hsa-miR-15a-5p, hsa-miR-6799-5p, hsa-miR-4779, hsa-miR-486-5p, hsa-miR-4486, hsa-miR-495-3p, hsa-miR-379-3p, hsa-miR-5699-3p, hsa-miR-3121-3p, hsa-miR-5089-5p, hsa-miR-616-3p, hsa-miR-361-3p, hsa-miR-6849-3p, hsa-miR-6888-5p, hsa-miR-6511a-5p, hsa-miR-6796-3p, hsa-miR-3148, hsa-miR-548t-3p, hsa-miR-7161-3p, hsa-miR-3685, hsa-miR-153-5p, hsa-miR-548z, hsa-miR-1253,
hsa-miR-3622b-3p, hsa-miR-1273h-5p, hsa-miR-500b-3p, hsa-miR-5189-5p, hsa-miR-6512-5p, hsa-miR-6766-3p, hsa-miR-3611, hsa-miR-6079, hsa-miR-5692a, hsa-miR-4514, hsa-miR-3679-5p, hsa-miR-3165, hsa-miR-548s, hsa-miR-548e-5p, hsa-let-7a-5p, hsa-miR-5186, hsa-miR-605-3p, hsa-miR-4735-3p, hsa-miR-10b-5p, hsa-miR-3074-3p, hsa-miR-124-3p, hsa-miR-4533, hsa-miR-7158-3p, hsa-miR-548ad-3p, hsa-miR-4709-3p,
hsa-miR-4641, hsa-let-7b-5p, hsa-miR-222-3p, hsa-miR-223-3p, hsa-miR-425-3p, hsa-miR-653-3p, hsa-miR-5586-3p, hsa-miR-6814-5p, hsa-miR-190a-3p, hsa-miR-21-5p, hsa-miR-6807-5p, hsa-miR-4728-5p, hsa-miR-411-3p, hsa-miR-3125, hsa-miR-6124, hsa-miR-31-5p, hsa-miR-3616-5p, hsa-miR-367-3p, hsa-miR-6077, hsa-miR-330-3p, hsa-miR-595, hsa-miR-4500, hsa-miR-885-5p, hsa-miR-92b-3p, hsa-miR-488-5p,
hsa-miR-4786-5p, hsa-miR-95-5p, hsa-miR-3689c, hsa-miR-9500, hsa-miR-7-2-3p, hsa-miR-4481, hsa-miR-509-3p, hsa-miR-4795-3p, hsa-miR-4668-5p, hsa-miR-570-3p, hsa-miR-6859-5p, hsa-miR-1285-3p, hsa-miR-6758-5p, hsa-miR-6776-3p, hsa-miR-548bb-3p, hsa-miR-195-5p, hsa-miR-3688-3p, hsa-miR-383-5p, hsa-miR-7703, hsa-miR-499a-3p, hsa-miR-3130-3p, hsa-miR-339-5p, hsa-miR-4325, hsa-miR-3714, hsa-miR-450b-5p,
hsa-miR-10a-5p, hsa-miR-335-5p, hsa-let-7d-5p, hsa-miR-1236-3p, hsa-miR-508-3p, hsa-miR-1261, hsa-miR-549a-3p, hsa-miR-6873-5p, hsa-miR-3923, hsa-miR-4422, hsa-miR-887-5p, hsa-miR-6797-5p, hsa-miR-190a-5p, hsa-miR-502-3p, hsa-miR-548aj-3p, hsa-miR-6515-3p, hsa-miR-6856-5p, hsa-miR-4257, hsa-miR-4742-5p, hsa-miR-656-3p, hsa-miR-1207-3p, hsa-miR-224-3p, hsa-miR-143-5p, hsa-let-7f-5p, hsa-miR-3916,
hsa-miR-4267, hsa-miR-1972, hsa-miR-363-3p, hsa-miR-3622a-3p, hsa-miR-506-3p, hsa-miR-155-3p, hsa-miR-1912-3p, hsa-miR-4302, hsa-miR-5579-3p, hsa-miR-190b-5p, hsa-miR-431-5p, hsa-miR-219a-1-3p, hsa-miR-6891-5p, hsa-miR-6765-3p, hsa-miR-1185-5p, hsa-miR-7856-5p, hsa-miR-3689a-3p, hsa-miR-1277-5p, hsa-miR-922, hsa-miR-1233-3p, hsa-miR-500a-3p, hsa-miR-1295b-5p, hsa-miR-548c-3p, hsa-miR-27b-3p, hsa-miR-5011-5p,
hsa-miR-34b-3p, hsa-miR-573, hsa-miR-5694, hsa-miR-16-5p, hsa-miR-4795-5p, hsa-miR-6835-3p, hsa-miR-7151-5p, hsa-miR-4458, hsa-miR-508-5p, hsa-miR-204-3p, hsa-miR-6500-3p, hsa-miR-455-5p, hsa-miR-4744, hsa-miR-126-5p, hsa-miR-4731-5p, hsa-miR-548aq-3p, hsa-miR-3153, hsa-miR-3928-3p, hsa-miR-4421, hsa-miR-4782-3p, hsa-miR-150-5p, hsa-miR-30d-5p, hsa-miR-676-5p, hsa-miR-939-3p, hsa-miR-6862-5p,
hsa-miR-3944-5p, hsa-miR-3173-3p, hsa-miR-942-3p, hsa-miR-6728-5p, hsa-miR-15b-5p, hsa-miR-4719, hsa-miR-661, hsa-miR-4759, hsa-let-7i-5p, hsa-miR-5093, hsa-miR-4793-3p, hsa-miR-654-5p, hsa-miR-18a-5p, hsa-miR-325, hsa-miR-1225-3p, hsa-miR-3169, hsa-miR-30b-3p, hsa-miR-149-3p, hsa-miR-612, hsa-miR-500a-5p, hsa-miR-4745-5p, hsa-miR-1228-5p, hsa-miR-411-5p, hsa-miR-485-5p, hsa-miR-1910-3p,
hsa-miR-2115-3p, hsa-miR-4253, hsa-miR-487a-5p, hsa-miR-6860, hsa-miR-6739-5p, hsa-miR-3202, hsa-miR-5579-5p, hsa-miR-4433a-3p, hsa-miR-890, hsa-miR-548l, hsa-miR-520a-5p, hsa-let-7c-5p, hsa-miR-10a-3p, hsa-miR-6779-5p, hsa-miR-548x-3p, hsa-miR-548am-3p, hsa-miR-5187-5p, hsa-miR-4445-5p, hsa-miR-3662, hsa-miR-4277, hsa-miR-3926, hsa-miR-3920, hsa-miR-6729-5p, hsa-miR-8081, hsa-miR-944,
hsa-miR-590-5p, hsa-miR-4799-5p, hsa-miR-3691-3p

microRNA set: ZNF460
